Organism: Escherichia coli K-12
Source: Gene Ontology annotations
Aspect: molecular function
Evidence codes: EXP inferred from experiment; IBA biological aspect of ancestor; IDA direct assay; IEA electronic annotation

Genes annotated directly (1):
- purB (adenylosuccinate lyase): enables, EXP PMID:17531264; IDA PMID:8969519; IEA; IBA

GO term: N6-(1,2-dicarboxyethyl)AMP AMP-lyase (fumarate-forming) activity
Catalysis of the reaction: N6-(1,2-dicarboxyethyl)AMP = fumarate + AMP.
Identifier: GO:0004018
Parent terms: is a amidine-lyase activity
